L-allo-threonine aldolase activity
Homo sapiens, miEAA, miRPathDB GO Molecular function mature

microRNAs (4):
hsa-miR-134-3p, hsa-miR-193b-3p, hsa-miR-6805-5p, hsa-miR-7114-5p
